epigenetic regulation of gene expression
Candida dubliniensis CD36, Gene Ontology annotations

A process that modulates the frequency, rate or extent of gene expression through chromatin remodeling either by modifying higher order chromatin fiber structure, nucleosomal histones, or cytosine methylation of DNA. Once established, this regulation may be maintained over many cell divisions. It can also be heritable in the absence of the instigating signal.

Identifier: GO:0040029
Synonyms: regulation of gene expression, epigenetic
Parent terms: is a chromatin remodeling; is a regulation of gene expression
Child terms with annotated genes: negative regulation of gene expression, epigenetic (22); positive regulation of gene expression, epigenetic (2)
Aspect: biological process
Evidence codes: IEA electronic annotation

Genes annotated directly: acts upstream of or within, IEA (6):
BRE1, HDA1, HOS2, HST1, RAD6, RPD31

Further genes annotated to more specific terms (21):
ASH2 BDF1 CD36_01460 CD36_03160 CD36_05420 CD36_07690 CD36_22760 CD36_82450 CD36_82750 CDC68 GCN5 HHT2 HHT21 HSP90 HST2 HST3 POB3 POL2 RRP6 SIN3 YDJ1
